# ocular dysgenesis caused by defects in PAX6 regulation

Organism: Homo sapiens
Source: GenCC gene-disease validity submissions

Genes (1):
- ELP4 (elongator acetyltransferase complex subunit 4): moderate (autosomal dominant, ClinGen) PMID:11889558 PMID:17014839

Identifier: MONDO:0700246
